# CLVS1

Organism: Homo sapiens
Source: miEAA, NPInter mature

microRNAs (29):
hsa-miR-654-3p, hsa-miR-218-1-3p, hsa-miR-507, hsa-miR-29a-3p, hsa-miR-1205, hsa-miR-30d-3p, hsa-miR-302d-3p, hsa-miR-598-3p, hsa-miR-450b-3p, hsa-miR-144-3p, hsa-miR-302b-3p, hsa-miR-576-3p, hsa-miR-129-2-3p, hsa-miR-570-3p, hsa-miR-632, hsa-miR-557, hsa-miR-15b-3p, hsa-miR-1231, hsa-miR-485-3p, hsa-miR-1286, hsa-miR-4288, hsa-miR-25-3p, hsa-miR-489-3p, hsa-miR-92a-1-5p, hsa-miR-183-3p,
hsa-miR-1322, hsa-miR-125b-2-3p, hsa-miR-3157-5p, hsa-miR-92b-3p
